# colon adenoma

Organism: Xenopus tropicalis
Source: Alliance of Genome Resources disease annotations
Evidence codes: IEA electronic annotation

A colonic benign neoplasm that has material basis in epithelial tissue with glandular origin.

Associated genes (7):
- axin2 (axin 2): marker via orthology, IEA based on AXIN2 (Hsa)
- ccnd1 (cyclin D1): marker via orthology, IEA based on CCND1 (Hsa)
- ccnd2 (cyclin D2): marker via orthology, IEA based on CCND2 (Hsa)
- chka (choline kinase alpha): marker via orthology, IEA based on CHKA (Hsa)
- rac1 (Rac family small GTPase 1): marker via orthology, IEA based on RAC1 (Hsa)
- rbp4 (retinol binding protein 4): marker via orthology, IEA based on RBP4 (Hsa)
- tet2 (tet methylcytosine dioxygenase 2): marker via orthology, IEA based on TET2 (Hsa)

Identifier: DOID:0050912
Parent terms: is a colonic benign neoplasm; is a adenoma
